# heme binding

Organism: Xenopus tropicalis
Source: Gene Ontology annotations
Aspect: molecular function
Evidence codes: IBA biological aspect of ancestor; IEA electronic annotation; ISS sequence or structural similarity

Binding to a heme, a compound composed of iron complexed in a porphyrin (tetrapyrrole) ring.

Genes annotated directly (2):
- hebp1 (heme binding protein 1): enables, ISS; IBA
- sdhd (succinate dehydrogenase complex subunit D, integral membrane protein): enables, ISS; IBA

Genes annotated directly: enables, IEA (96):
- cyp4f2 (cytochrome P450 family 4 subfamily F member 2)
- cyp4b1 (cytochrome P450, family 4, subfamily B, polypeptide 1)
- cyp27b1 (cytochrome P450 family 27 subfamily B member 1)
- gucy1a2 (guanylate cyclase 1, soluble, alpha 2)
- cyp26c1 (cytochrome P450 family 26 subfamily C member 1)
- cyp1b1 (cytochrome P450 family 1 subfamily B member 1)
- cyp51a1 (cytochrome P450 family 51 subfamily A member 1)
- cyc1 (cytochrome c-1)
- cyp1d1 (cytochrome P450 family 1 subfamily D polypeptide 1)
- cyp27c1 (cytochrome P450 family 27 subfamily C member 1)
- ptgis (prostaglandin I2 (prostacyclin) synthase)
- cyp17a1 (cytochrome P450 family 17 subfamily A member 1)
- cyp39a1 (cytochrome P450 family 39 subfamily A member 1)
- adgb (androglobin)
- LOC100496967 (1,25-dihydroxyvitamin D(3) 24-hydroxylase, mitochondrial)
- cyp4b1.4 (cytochrome P450 family 4 subfamily B member 1 gene 4)
- cyp2k1.2 (cytochrome P450 2K1 gene 2)
- cyp4v2.2 (cytochrome P450 family 4 subfamily V member 2, gene 2)
- cyp2k1.4 (cytochrome P450 2K1-like)
- cyp11a1 (cytochrome P450 family 11 subfamily A member 1)
- ngb (neuroglobin)
- pxdn (peroxidasin)
- cyp2k1.5 (cytochrome P450 2K1-like)
- gucy1b1 (guanylate cyclase 1 soluble subunit beta 1)
- ptgs2 (prostaglandin-endoperoxide synthase 2)
- gucy1b2 (guanylate cyclase 1, soluble, beta 2)
- cyp11b1 (cytochrome P450 family 11 subfamily B member 1)
- cyp2a6.9 (cytochrome P450 family 2 subfamily A member 6 gene 9)
- cyp2h2.2 (cytochrome P450 2H2 gene 2)
- cyp1c1 (cytochrome P450 family 1 subfamily C polypeptide 1)
- cyp4b1.6 (cytochrome P450 family 4 subfamily B member 1 gene 6)
- fa2h (fatty acid 2-hydroxylase)
- LOC100490338 (protein mono-ADP-ribosyltransferase PARP12)
- cyp7b1 (cytochrome P450 family 7 subfamily B member 1)
- cyp2a6.12 (cytochrome P450 family 2 subfamily A member 6 gene 12)
- cyp19a1 (cytochrome P450 family 19 subfamily A member 1)
- dgcr8 (DGCR8 microprocessor complex subunit)
- cyp8b1.2 (cytochrome P450 family 8 subfamily B member 1, gene 2)
- cyp21a2 (cytochrome P450 family 21 subfamily A member 2, gene 1)
- cyp8b1 (cytochrome P450 family 8 subfamily B member 1, gene 1)
- LOC116410450 (cytochrome P450 2D20-like)
- epx (eosinophil peroxidase)
- LOC100487846 (cytochrome P450 3A8)
- cyp4v2 (cytochrome P450 family 4 subfamily V member 2, gene 1)
- cyp27a1.3 (cytochrome P450 family 27 subfamily A member 1 gene 3)
- cyp27a1 (cytochrome P450 family 27 subfamily A member 1 gene 1)
- duox1 (dual oxidase 1)
- nos2 (nitric oxide synthase 2)
- tpo (thyroid peroxidase)
- mpo (myeloperoxidase)
- cyp26b1 (cytochrome P450 family 26 subfamily B member 1)
- gucy1a1 (guanylate cyclase 1 soluble subunit alpha 1)
- tbxas1 (thromboxane A synthase 1)
- LOC100495518 (cytochrome P450 2D17)
- cyp24a1 (cytochrome P450 family 24 subfamily A member 1)
- cyp2k1.6 (cytochrome P450 2K1-like)
- cyp2a6 (cytochrome P450 family 2 subfamily A member 6 gene 1)
- cyp2h2 (cytochrome P450 2H2 gene 1)
- cyp2a6.13 (cytochrome P450 family 2 subfamily A member 6 gene 13)
- cyp7a1 (cytochrome P450 family 7 subfamily A member 1)
- akap13 (A-kinase anchoring protein 13)
- LOC100487054 (cytochrome P450 3A29)
- cyp4b1.5 (cytochrome P450 family 4 subfamily B member 1 gene 5)
- cyp2g1l (cytochrome P450 2G1 like)
- cyp46a1.6 (cytochrome P450 family 46 subfamily A member 1 gene 6)
- cyp3a4 (cytochrome P450 family 3 subfamily A member 4, gene 1)
- cyp4f22 (cytochrome P450 family 4 subfamily F member 22)
- ido2 (indoleamine 2,3-dioxygenase 2)
- cyp20a1 (cytochrome P450 family 20 subfamily A member 1)
- dop1a (DOP1 leucine zipper like protein A)
- cyp3a4.2 (cytochrome P450 family 3 subfamily A member 4, gene 2)
- cyp2a6.10 (cytochrome P450 family 2 subfamily A member 6 gene 10)
- cyp3a5 (cytochrome P450 family 3 subfamily A member 5)
- fads1 (fatty acid desaturase 1)
- cyp4b1.2 (cytochrome P450 family 4 subfamily B member 1)
- cyp2a6.11 (cytochrome P450 family 2 subfamily A member 6 gene 11)
- cyp26a1 (cytochrome P450 family 26 subfamily A member 1)
- hbd (hemoglobin subunit delta)
- hba-l5 (alpha globin larval-5)
- xgb (x globin)
- XB1001094 (provisional ortholog of cytochrome P450 family 27 subfamily A member 1)
- cyp2k6.4 (cytochrome P450 2K6 gene 4)
- mt-co1 (mitochondrially encoded cytochrome c oxidase I)
- cyp2k6 (cytochrome P450 2K6 gene 1)
- nos3 (nitric oxide synthase 3)
- cyp27a1.2 (cytochrome P450 family 27 subfamily A member 1 gene 2)
- cyba (cytochrome b-245 alpha polypeptide)
- cyp2k4.2 (cytochrome P450 2K4 gene 2)
- cyp4b1.3 (cytochrome P450 family 4 subfamily B member 1 gene 3)
- cycs (cytochrome c, somatic)
- cyp1a1 (cytochrome P450 family 1 subfamily A member 1)
- nos1 (nitric oxide synthase 1)
- cyp46a1.4 (cytochrome P450 family 46 subfamily A member 1 gene 4)
- ptgs1 (prostaglandin-endoperoxide synthase 1)
- duox2 (dual oxidase 2)
- cyct (cytochrome c, testis)

Genes annotated directly: enables, IEA; IBA (78):
cat, cat.2, cat.3, cyb5a, cyb5b, cyb5r4, cygb, cyp2a13l, cyp2a6.2, cyp2a6.3, cyp2a6.4, cyp2a6.5, cyp2a6.6, cyp2a6.7, cyp2a6.8, cyp2ac1, cyp2b6, cyp2c19, cyp2c37, cyp2c8, cyp2c8.2, cyp2c8l, cyp2d6, cyp2e1.2, cyp2f1,
cyp2f1.2, cyp2f1l, cyp2g1, cyp2j2, cyp2j6, cyp2j6l, cyp2k1.3, cyp2k1.7, cyp2k1.8, cyp2k4, cyp2k6.2, cyp2k6.3, cyp2r1, cyp2u1, cyp2w1, cyp2w1l, cyp46a1, cyp46a1.2, cyp46a1.3, gby, hba-l3, hba-l4, hba1, hba2, hba3,
hba4, hbe1, hbe1.2, hbg1, hbg2, hbz, LOC100216007, LOC100491773, LOC100494106, LOC100494804, LOC100495359, LOC100497899, LOC101731511, LOC101735171, LOC105945483, LOC105947503, MGC108322, MGC69353, MGC69416, suox, tdo2, XB5745823, XB5761350, XB5769266, XB5798854,
XB5848842, XB5880541, XB5919979

Genes annotated directly: enables, IBA (27):
cyb561d2, cyp2k4.4, flvcr1, flvcr2, hebp2, hmox1, hmox2, LOC100036663, LOC100145285, LOC100145323, LOC100490986, LOC100491404, LOC100491603, LOC100492165, LOC100493841, LOC100494435, LOC100494741, LOC100494900, LOC100495200, LOC100497808, LOC100498621, LOC101732279, LOC116406634, LOC116406635, LOC116406636,
slc48a1, XB5894820

Identifier: GO:0020037
Synonyms: haem binding
Parent terms: is a tetrapyrrole binding
